GO term: wound healing, spreading of cells
Species: Bos taurus
Database: Gene Ontology annotations
Description: The migration of a cell along or through a wound gap that contributes to the reestablishment of a continuous surface.
Identifier: GO:0044319
Synonyms: cell migration involved in wound healing epiboly
Parent terms: is a cell migration; part of epiboly involved in wound healing
Child terms with annotated genes: wound healing, spreading of epidermal cells (8)
Aspect: biological process
Evidence codes: IEA electronic annotation; ISS sequence or structural similarity

Genes annotated directly (6):
- CD44 (CD44 molecule): involved in, IEA; ISS
- RHOC (ras homolog family member C): involved in, ISS
- TOR1A (torsin family 1 member A): involved in, IEA
- DDR1 (discoidin domain receptor tyrosine kinase 1): involved in, IEA
- RHOA (ras homolog family member A): involved in, ISS
- ARHGAP35 (Rho GTPase activating protein 35): involved in, IEA

Further genes annotated to more specific terms (8):
ADAM17, ITGA5, ACVRL1, MMP12, LRG1, COL5A1, PLET1, HBEGF
